# SNX3

Organism: Homo sapiens
Source: miEAA, miRTarBase mature

microRNAs (12):
hsa-miR-30a-5p, hsa-miR-7151-3p, hsa-miR-6083, hsa-miR-3120-3p, hsa-miR-4430, hsa-miR-1323, hsa-miR-34a-5p, hsa-miR-1276, hsa-miR-190a-3p, hsa-miR-548o-3p, hsa-miR-451b, hsa-miR-3652
